# Urinary tract neoplasm

Organism: Homo sapiens
Source: Human Phenotype Ontology gene annotations

The presence of a neoplasm of the urinary system.

Genes with this phenotype in their diseases (19):
- ATM (ATM serine/threonine kinase): Familial colorectal cancer Type X (ORPHA:440437, occasional)
- BMPR1A (bone morphogenetic protein receptor type 1A): Familial colorectal cancer Type X (ORPHA:440437, occasional)
- BRCA2 (BRCA2 DNA repair associated): Familial colorectal cancer Type X (ORPHA:440437, occasional)
- CHEK2 (checkpoint kinase 2): Familial colorectal cancer Type X (ORPHA:440437, occasional)
- EPCAM (epithelial cell adhesion molecule): Lynch syndrome (ORPHA:144, occasional)
- KRAS (KRas proto-oncogene, GTPase): Lynch syndrome (ORPHA:144, occasional)
- MLH1 (mutL homolog 1): Lynch syndrome (ORPHA:144, occasional)
- MSH2 (mutS homolog 2): Lynch syndrome (ORPHA:144, occasional)
- MSH6 (mutS homolog 6): Lynch syndrome (ORPHA:144, occasional)
- MUTYH (mutY DNA glycosylase): Familial colorectal cancer Type X (ORPHA:440437, occasional)
- NPAT (nuclear protein, coactivator of histone transcription): Familial colorectal cancer Type X (ORPHA:440437, occasional)
- PIK3CA (phosphatidylinositol-4,5-bisphosphate 3-kinase catalytic subunit alpha): Lynch syndrome (ORPHA:144, occasional)
- PMS1 (PMS1 homolog 1, mismatch repair system component): Lynch syndrome (ORPHA:144, occasional)
- PMS2 (PMS1 homolog 2, mismatch repair system component): Lynch syndrome (ORPHA:144, occasional)
- POLD1 (DNA polymerase delta 1, catalytic subunit): Familial colorectal cancer Type X (ORPHA:440437, occasional)
- POLE (DNA polymerase epsilon, catalytic subunit): Familial colorectal cancer Type X (ORPHA:440437, occasional)
- RPS20 (ribosomal protein S20): Familial colorectal cancer Type X (ORPHA:440437, occasional)
- SEMA4A (semaphorin 4A): Familial colorectal cancer Type X (ORPHA:440437, occasional)
- TGFBR2 (transforming growth factor beta receptor 2): Lynch syndrome (ORPHA:144, occasional)

Further genes annotated to more specific terms (126):
- AAGAB (alpha and gamma adaptin binding protein)
- AKT1 (AKT serine/threonine kinase 1)
- ALX4 (ALX homeobox 4)
- APC (APC regulator of Wnt signaling pathway)
- ARMC5 (armadillo repeat containing 5)
- ASXL1 (ASXL transcriptional regulator 1)
- ATP7A (ATPase copper transporting alpha)
- AURKA (aurora kinase A)
- AXIN2 (axin 2)
- B3GALT6 (beta-1,3-galactosyltransferase 6)
- BAP1 (BRCA1 associated deubiquitinase 1)
- BAX (BCL2 associated X, apoptosis regulator)
- BLM (BLM RecQ like helicase)
- BMPER (BMP binding endothelial regulator)
- BRAF (B-Raf proto-oncogene, serine/threonine kinase)
- BUB1 (BUB1 mitotic checkpoint serine/threonine kinase)
- BUB1B (BUB1 mitotic checkpoint serine/threonine kinase B)
- BUB3 (BUB3 mitotic checkpoint protein)
- C1S (complement C1s)
- CCND1 (cyclin D1)
- CDC73 (cell division cycle 73)
- CDKN1B (cyclin dependent kinase inhibitor 1B)
- CDKN1C (cyclin dependent kinase inhibitor 1C)
- CDKN2A (cyclin dependent kinase inhibitor 2A)
- CEP57 (centrosomal protein 57)
- CIROZ (ciliated left-right organizer protein containing ZP-N domains)
- COL14A1 (collagen type XIV alpha 1 chain)
- CTNNB1 (catenin beta 1)
- CTR9 (CTR9 component of Paf1/RNA polymerase II complex)
- DCC (DCC netrin 1 receptor)
- DHX37 (DEAH-box helicase 37)
- DICER1 (dicer 1, ribonuclease III)
- DIS3L2 (DIS3 like 3'-5' exoribonuclease 2)
- DLC1 (DLC1 Rho GTPase activating protein)
- DLST (dihydrolipoamide S-succinyltransferase)
- EP300 (EP300 lysine acetyltransferase)
- EXT2 (exostosin glycosyltransferase 2)
- FERMT1 (FERM domain containing kindlin 1)
- FGFR3 (fibroblast growth factor receptor 3)
- FH (fumarate hydratase)
- FIBP (FGF1 intracellular binding protein)
- FLCN (folliculin)
- FOXE1 (forkhead box E1)
- GATA4 (GATA binding protein 4)
- GeneID:105259599
- GNAS (GNAS complex locus)
- GPC3 (glypican 3)
- GPC4 (glypican 4)
- H19 (H19 imprinted maternally expressed transcript)
- HABP2 (hyaluronan binding protein 2)
- HDAC4 (histone deacetylase 4)
- HNF1A (HNF1 homeobox A)
- HNF1B (HNF1 homeobox B)
- HRAS (HRas proto-oncogene, GTPase)
- IFNG (interferon gamma)
- IGF2 (insulin like growth factor 2)
- KCNQ1 (potassium voltage-gated channel subfamily Q member 1)
- KCNQ1OT1 (KCNQ1 opposite strand/antisense transcript 1)
- KDM1A (lysine demethylase 1A)
- KEAP1 (kelch like ECH associated protein 1)
- KIF1B (kinesin family member 1B)
- KLLN (killin, p53 regulated DNA replication inhibitor)
- LMNA (lamin A/C)
- MAP3K1 (mitogen-activated protein kinase kinase kinase 1)
- MAX (MYC associated transcriptional regulator X)
- MCC (MCC regulator of Wnt signaling pathway)
- MDH2 (malate dehydrogenase 2)
- MDM2 (MDM2 proto-oncogene)
- MET (MET proto-oncogene, receptor tyrosine kinase)
- MINPP1 (multiple inositol-polyphosphate phosphatase 1)
- MLH3 (mutL homolog 3)
- MVK (mevalonate kinase)
- NF1 (neurofibromin 1)
- NOD2 (nucleotide binding oligomerization domain containing 2)
- NR0B1 (nuclear receptor subfamily 0 group B member 1)
- NR5A1 (nuclear receptor subfamily 5 group A member 1)
- NRAS (NRAS proto-oncogene, GTPase)
- NTHL1 (nth like DNA glycosylase 1)
- OGG1 (8-oxoguanine DNA glycosylase)
- PALB2 (partner and localizer of BRCA2)
- PAX6 (paired box 6)
- PBRM1 (polybromo 1)
- PDGFRL (platelet derived growth factor receptor like)
- PHF21A (PHD finger protein 21A)
- PLA2G2A (phospholipase A2 group IIA)
- POU6F2 (POU class 6 homeobox 2)
- PRCC (proline rich mitotic checkpoint control factor)
- PRDM10 (PR/SET domain 10)
- PTCH1 (patched 1)
- PTEN (phosphatase and tensin homolog)
- PTPN12 (protein tyrosine phosphatase non-receptor type 12)
- PTPRJ (protein tyrosine phosphatase receptor type J)
- RAD54B (RAD54 homolog B)
- RB1 (RB transcriptional corepressor 1)
- REST (RE1 silencing transcription factor)
- RET (ret proto-oncogene)
- RNF139 (ring finger protein 139)
- RNF43 (ring finger protein 43)
- SDHA (succinate dehydrogenase complex flavoprotein subunit A)
- SDHAF2 (succinate dehydrogenase complex assembly factor 2)
- SDHB (succinate dehydrogenase complex iron sulfur subunit B)
- SDHC (succinate dehydrogenase complex subunit C)
- SDHD (succinate dehydrogenase complex subunit D)
- SETBP1 (SET binding protein 1)
- SLC25A11 (solute carrier family 25 member 11)
- SMARCA4 (SWI/SNF related BAF chromatin remodeling complex subunit ATPase 4)
- SOX9 (SRY-box transcription factor 9)
- SPRED1 (sprouty related EVH1 domain containing 1)
- SRC (SRC proto-oncogene, non-receptor tyrosine kinase)
- SRY (sex determining region Y)
- STK11 (serine/threonine kinase 11)
- TFE3 (transcription factor binding to IGHM enhancer 3)
- TLR2 (toll like receptor 2)
- TMEM127 (transmembrane protein 127)
- TP53 (tumor protein p53)
- TRIM28 (tripartite motif containing 28)
- TRIM37 (tripartite motif containing 37)
- TRIP13 (thyroid hormone receptor interactor 13)
- TSC1 (TSC complex subunit 1)
- TSC2 (TSC complex subunit 2)
- VAMP7 (vesicle associated membrane protein 7)
- VHL (von Hippel-Lindau tumor suppressor)
- WRN (WRN RecQ like helicase)
- WT1 (WT1 transcription factor)
- WWOX (WW domain containing oxidoreductase)
- ZFPM2 (zinc finger protein, FOG family member 2)

Identifier: HP:0010786
Parent terms: is a Neoplasm of the genitourinary tract
Child terms with annotated genes: Bladder neoplasm (34); Renal neoplasm (140); Neoplasm of the urethra (1)
